# Tiger tail banding

Organism: Homo sapiens
Source: Human Phenotype Ontology gene annotations

An abnormal appearance of hair under polarizing microscopy (using crossed polarizers), whereby hair shafts show striking alternating bright and dark bands, often referred to as tiger tail banding.

Genes with this phenotype in their diseases (11):
- AARS1 (alanyl-tRNA synthetase 1): Trichothiodystrophy (ORPHA:33364, occasional)
- CARS1 (cysteinyl-tRNA synthetase 1): Trichothiodystrophy (ORPHA:33364, occasional)
- DBR1 (debranching RNA lariats 1): Trichothiodystrophy (ORPHA:33364, occasional)
- ERCC2 (ERCC excision repair 2, TFIIH core complex helicase subunit): trichothiodystrophy 1, photosensitive (OMIM:601675); Trichothiodystrophy (ORPHA:33364, occasional)
- ERCC3 (ERCC excision repair 3, TFIIH core complex helicase subunit): trichothiodystrophy 2, photosensitive (OMIM:616390, 2/2); Trichothiodystrophy (ORPHA:33364, occasional)
- GTF2E2 (general transcription factor IIE subunit 2): trichothiodystrophy 6, nonphotosensitive (OMIM:616943, 2/2); Trichothiodystrophy (ORPHA:33364, occasional)
- GTF2H5 (general transcription factor IIH subunit 5): trichothiodystrophy 3, photosensitive (OMIM:616395, 1/1); Trichothiodystrophy (ORPHA:33364, occasional)
- MARS1 (methionyl-tRNA synthetase 1): trichothiodystrophy 9, nonphotosensitive (OMIM:619692, 1/1)
- MPLKIP (M-phase specific PLK1 interacting protein): Trichothiodystrophy (ORPHA:33364, occasional)
- RNF113A (ring finger protein 113A): Trichothiodystrophy (ORPHA:33364, occasional); trichothiodystrophy 5, nonphotosensitive (OMIM:300953, 2/2)
- TARS1 (threonyl-tRNA synthetase 1): trichothiodystrophy 7, nonphotosensitive (OMIM:618546, 2/2); Trichothiodystrophy (ORPHA:33364, occasional)

Identifier: HP:0045055
Synonyms: Tiger-tail banding
Parent terms: is a Abnormal hairshaft morphology
